GO term: protein complex scaffold activity
Species: Rattus norvegicus
Database: Gene Ontology annotations
Description: A structural molecule activity of a protein-containing complex component that serves to hold the complex together. Protein complex scaffolds are integral members of complexes.
Identifier: GO:0140378
Synonyms: protein-complex scaffolding activity; protein-containing complex scaffold activity
Parent terms: is a structural molecule activity
Child terms with annotated genes: MAP kinase scaffold activity (12); ubiquitin ligase complex scaffold activity (10)
Aspect: molecular function
Evidence codes: IEA electronic annotation; ISO sequence orthology

Genes annotated directly (2):
- Chic2 (cysteine-rich hydrophobic domain 2): enables, ISO
- Ccdc6 (coiled-coil domain containing 6): enables, IEA; ISO

Further genes annotated to more specific terms (22):
- Akap13 (A-kinase anchoring protein 13)
- Cul1 (cullin 1)
- Cul2 (cullin 2)
- Cul3 (cullin 3)
- Cul4a (cullin 4A)
- Cul4b (cullin 4B)
- Cul5 (cullin 5)
- Cul7 (cullin 7)
- Cul9 (cullin 9)
- Ddb1 (damage-specific DNA binding protein 1)
- Iqgap1 (IQ motif containing GTPase activating protein 1)
- Ksr1 (kinase suppressor of ras 1)
- Ksr2 (kinase suppressor of ras 2)
- Map2k1 (mitogen activated protein kinase kinase 1)
- Map2k2 (mitogen activated protein kinase kinase 2)
- Mapk8ip1 (mitogen-activated protein kinase 8 interacting protein 1)
- Mapk8ip2 (mitogen-activated protein kinase 8 interacting protein 2)
- Mapk8ip3 (mitogen-activated protein kinase 8 interacting protein 3)
- Pxn (paxillin)
- Sh3rf1 (SH3 domain containing ring finger 1)
- Skp1 (S-phase kinase-associated protein 1)
- Spag9 (sperm associated antigen 9)
